microRNA set: SKIDA1
Species: Homo sapiens
Database: miEAA, NPInter mature

microRNAs (25):
hsa-miR-130a-3p, hsa-miR-130b-3p, hsa-miR-19a-3p, hsa-miR-19b-1-5p, hsa-miR-219a-1-3p, hsa-miR-301a-3p, hsa-miR-301b-3p, hsa-miR-302a-3p, hsa-miR-302b-3p, hsa-miR-302c-3p, hsa-miR-302d-3p, hsa-miR-302e, hsa-miR-3196, hsa-miR-3666, hsa-miR-372-3p, hsa-miR-373-3p, hsa-miR-4295, hsa-miR-454-3p, hsa-miR-4782-3p, hsa-miR-520a-3p, hsa-miR-520b-3p, hsa-miR-520c-3p, hsa-miR-520d-3p, hsa-miR-520e-3p, hsa-miR-6766-3p
